# pontocerebellar hypoplasia type 2B

Organism: Drosophila melanogaster
Source: Alliance of Genome Resources disease annotations
Evidence codes: IEA electronic annotation

A severe pontocerebellar hypoplasia that is characterized by progressive microcephaly, clonus, dysphagia and failure to thrive, has material basis in autosomal recessive inheritance of mutation in the TSEN2 gene.

Associated genes (1):
- Tsen2 (tRNA splicing endonuclease subunit 2): implicated via orthology, IEA based on TSEN2 (Hsa)

Identifier: DOID:0060268
Synonyms: PCH2B; TSEN2-RELATED CONDITION
Parent terms: is a autosomal recessive disease; is a pontocerebellar hypoplasia type 2
